Organism: Homo sapiens
Source: ChEA3 tissue library, heart
Content: genes co-expressed with the factor in samples of this tissue

Co-expressed genes (300):
HS3ST6, C2orf78, MAGEA9, CT47A7, SPMIP9, LIN28AP1, RP11-810H18.1, RP11-669B18.1, RP11-164C12.1, CST13P, SEPTIN7P8, HSBP1P2, SPATA31A1, RP5-1100H13.3, RP11-569G9.7, MAGEB16, MMD2, MYCLP1, CRYGFP, RP11-393K19.1, AC073310.4, SPATA31A5, TUBB4BP3, CTC-518B2.8, BPIFB3,
CLPSL1, LHX3, CTB-14A14.2, PRPF38AP1, CH17-38B12.4, STMN1P2, TERF1P3, PFN3, TMBIM7P, HELT, CTD-2571E19.3, RP11-114H7.2, CTD-2347I17.1, SERBP1P4, CKS1BP5, HMGB1P42, ACTR3P3, RP11-575M4.1, SSU72L3, FAM90A27P, UBE2CP4, LUZP4, NIFKP1, HNRNPA1P18, TERF1P1,
EIF4EP5, HMGB3P27, VTA1P2, RP11-343B22.2, FAM8A3P, CASP3P1, CYCSP48, HAUS1P2, AC138623.1, CNN2P10, NEFHP1, NEK4P2, AC018880.2, GAPDHP26, AC006326.3, RP11-815J4.5, VN1R9P, RPL12P34, TPRX2, RP4-724P12.1, RP11-101B14.1, RP11-958J22.2, RPSAP59, RP4-590F24.1, RP11-74K11.1,
CTA-714B7.4, GPR139, RP1-85D24.2, OSBPL9P1, RCC2P3, FARSBP1, EVPLL, POU5F1P2, MRPL50P1, RP5-1128N12.2, RP1-37N7.5, AC078899.4, OCM2, OR5H8, GSC2, AC010095.6, FAM166AP2, OR5AR1, OR5M10, SSU72L1, HMGB1P16, AP000593.5, RAD23BP2, RP11-313I2.13, RPL37P3,
AC027124.2, GSX1, PABPC1P13, RP11-30K9.7, COXFA4P2, CTD-2060F24.1, RPS17P11, RP11-597A11.3, AC104308.2, RP11-758G22.1, AC004899.3, AC073135.2, RP11-137F15.1, AC079807.1, HMGB3P11, UBE2WP1, TCEA1P1, RPL29P28, AC007326.9, RP11-467N20.7, RP11-164N20.2, VTI1BP3, UBTFL1, HMGB3P8, KRT17P6,
RP11-395B20.2, RPL17P3, SETP7, RP11-640I15.2, HPRT1P3, RP11-158O16.1, YWHAEP4, TIMM17BP1, RPL31P1, RPSAP71, SEPHS1P7, KRT8P6, RP11-265G8.3, NACAP6, SPAG11A, ENSAP1, OR5H5P, RP11-385M4.3, GTF2IP2, CTD-2377D24.2, FKBP4P8, BCRP9, RP11-382N13.4, CALM1P1, RP11-552E4.5,
RPL31P41, CDK5P1, RP11-144A16.3, RAB9BP1, ATP5PBP4, ATP5MC1P6, CKBP1, RP11-678D18.1, AC068831.12, OR4C1P, RP1-43O17.2, ARL6IP1P1, EIF4A1P13, OR11G2, LAMTOR3P1, BSX, HMGA1P7, CYLC1, AK6P2, CRISP1, HSPD1P21, RP11-45D17.1, FTLP4, TRBJ2-4, RPL12P5,
OR10AG1, OR6C69P, CTC-507E12.1, TUBB8P10, SEMG2, RP11-396C23.3, DEFB112, OR5M4P, RP11-737F10.1, SSX9P, TXNP3, RP11-46D6.4, RIOK3P1, APOOP2, RP11-344N17.9, DAMA-236L13.19, CTD-2017D15.1, MRPL2P1, CTD-2132H18.3, AP000351.4, DPPA2P2, RP4-785J1.1, RP4-801G22.2, KRTAP9-2, DASS-312M4.10,
RP11-325O24.1, RP11-457D20.1, KB-1410C5.4, ALDH7A1P3, CDCA4P2, AC013269.5, RP11-306K13.1, RPL30P16, OR7E43P, RP11-8J9.5, RP11-305F5.2, SCGB2A1, RBMXP1, CTD-3187F8.7, AC079199.2, AC006989.2, MRPS21P2, LYPLA2P3, RBPJP7, RP11-713C19.1, TEX13B, PPY2P, IGLJCOR18, CCNQP2, IGFL1P2,
ARL2BPP2, AP000351.13, AC009494.3, RP1-92C4.1, AC013410.2, RP11-76H14.5, CTC-499B15.1, TRIM51CP, MTCO3P27, TMCC1P1, RP11-325O24.2, RBPJP5, HMGN2P23, KRT17P3, RPL12P46, BLOC1S2P1, OR4F14P, RBMY2HP, RP11-3J11.1, RP11-147B8.2, RPL30P9, OR1A1, AGGF1P6, ALDH7A1P4, RP11-738O11.12,
RP11-79C23.1, FTLP19, RP11-197O8.1, RP11-33E15.1, RP11-745K9.2, TCP11X3P, RP11-232A1.2, RP11-428G5.1, RP11-223J15.2, RP11-536C10.14, KRTAP4-5, NF1P11, IZUMO3, CTD-2501O3.2, AC003958.6, RP11-1079J22.1, ACTR3BP1, SNRPEP10, SNRPCP15, RP3-416J7.1, RP11-609L23.2, GS1-309P15.3, RP11-804M7.2, RP3-431P23.2, SLC20A1P3,
WASF5P, RPL31P13, AARS1P1, AC009965.1, AC124944.4, AF254982.2, AP000244.11, CDY6P, CFTRP3, CH17-132F21.4, CST2P1, CTD-2011G17.1, CTD-2535P7.2, CTD-3020H12.3, CYCSP22, CYP2C61P, GU182353.1, IGHV3OR16-10, IGLVVI-25-1, KRT128P, KRTAP8-3P, MED28P4, MTCYBP5, NPS, OR10T2

Transcription factor: NKX2-4 (NK2 homeobox 4)
